Primary Congenital Glaucoma 3, D
Homo sapiens, Rat Genome Database disease ontology annotations

Identifier: DOID:9003580
Synonyms: GLC3D
Parent terms: is a primary congenital glaucoma
Evidence codes: EXP inferred from experiment; IAGP association of genotype and phenotype

Genes annotated directly (1):
- LTBP2 (latent transforming growth factor beta binding protein 2): EXP from CTD; IAGP from ClinVar; IAGP from OMIM; 10 more
